Organism: Homo sapiens
Source: Rat Genome Database disease ontology annotations
Evidence codes: EXP inferred from experiment; IAGP association of genotype and phenotype; IDA direct assay; IEP expression pattern

Genes annotated directly (11):
- NAT1 (N-acetyltransferase 1): susceptibility, IAGP PMID:12037388
- SPP1 (secreted phosphoprotein 1): IDA PMID:16299231
- MMP9 (matrix metallopeptidase 9): IEP PMID:17786346
- ADH1B (alcohol dehydrogenase 1B (class I), beta polypeptide): EXP from CTD PMID:18500343
- GSTP1 (glutathione S-transferase pi 1): IEP PMID:18335753
- ERCC1 (ERCC excision repair 1, endonuclease non-catalytic subunit): susceptibility, IAGP PMID:24582975
- EGFR (epidermal growth factor receptor): severity, IEP PMID:8883413
- ADH7 (alcohol dehydrogenase 7 (class IV), mu or sigma polypeptide): EXP from CTD PMID:18500343
- PTGS2 (prostaglandin-endoperoxide synthase 2): severity, IEP PMID:20429377
- MIR10A (microRNA 10a): sexual dimorphism, IEP PMID:25266939
- MIR34C (microRNA 34c): sexual dimorphism, IEP PMID:25266939

Further genes annotated to more specific terms (42):
MIR136, ADA, NAT2, TSC2, MAP2K4, WRAP53, ERBB4, GPX1, ERBB2, CXCL12, ACKR3, NOD2, GSTM1, MIR31, VEGFA, RELA, FOXL2, UBR5, MMP2, CTTN, TAP1, SOCS1, CAT, MSH2, MIR21,
CDC73, MLH1, CDKN1A, CXCR4, TRAF6, ERCC6, XDH, ERCC5, SERPINA3, MAP2K7, GSTM3, ERBB3, PLCG1, PTGER2, XRCC1, CHD4, KMT2C

Disease: Laryngeal Neoplasms
Cancers or tumors of the LARYNX or any of its parts: the GLOTTIS; EPIGLOTTIS; LARYNGEAL CARTILAGES; LARYNGEAL MUSCLES; and VOCAL CORDS.
Identifier: DOID:9003613
Synonyms: Laryngeal Neoplasm; laryngeal tumor; larynx neoplasm; neoplasm of larynx
Parent terms: is a laryngeal disease; is a Respiratory Tract Neoplasms; is a Otorhinolaryngologic Neoplasms
Child terms with annotated genes: larynx cancer (42); Laryngeal Papillomatosis (3)
